calcium activated phospholipid scrambling
Canis lupus familiaris, Gene Ontology annotations

The movement of a population of phospholipid molecules from one leaflet of the plasma membrane bilayer to the opposite leaflet as a result of a calcium stimulus.

Identifier: GO:0061588
Parent terms: is a plasma membrane phospholipid scrambling
Child terms with annotated genes: calcium activated phosphatidylserine scrambling (3); calcium activated phosphatidylcholine scrambling (2)
Aspect: biological process
Evidence codes: IBA biological aspect of ancestor; IEA electronic annotation

Genes annotated directly (1):
- ANO7 (anoctamin 7): involved in, IBA; IEA

Further genes annotated to more specific terms (3):
- ANO9 (anoctamin 9)
- ANO6 (anoctamin 6)
- PLSCR4 (phospholipid scramblase 4)
